gastrinoma
Rattus norvegicus, Alliance of Genome Resources disease annotations

A neuroendocrine tumor that results in an overproduction of gastric acid.

Identifier: DOID:5577
Synonyms: gastrin cell tumour; Gastrinomas; Gastrin Producing Tumor; Gastrin-Producing Tumors; gastrin secreting tumor; malignant gastrinoma
Parent terms: is a neuroendocrine tumor; is a pancreatic endocrine carcinoma
Child terms with annotated genes: duodenal gastrinoma (1)
Evidence codes: IEA electronic annotation

Associated genes (5):
- Igf1r (insulin-like growth factor 1 receptor): marker via orthology, IEA based on IGF1R (Hsa)
- Men1 (menin 1): implicated via orthology, IEA based on MEN1 (Hsa)
- Met (MET proto-oncogene, receptor tyrosine kinase): marker via orthology, IEA based on MET (Hsa)
- Mgmt (O-6-methylguanine-DNA methyltransferase): implicated via orthology, IEA based on MGMT (Hsa)
- Slc2a2 (solute carrier family 2 member 2): marker via orthology, IEA based on SLC2A2 (Hsa)
